MCPH1 (Homo sapiens): relations recorded in curated interaction databases

MCPH1 interacts with ABCC2 (BioGRID) [PMID 21988832]; ACTG1 (BioGRID) [PMID 29150431]; AKIP1 (BioGRID) [PMID 29150431]; AKR7A2 (BioGRID) [PMID 29150431]; ATM (BioGRID) [PMID 16872911, 25301947]; ATR (BioGRID) [PMID 16872911, 25301947]; B3GALT6 (BioGRID) [PMID 29150431]; BIRC6 (BioGRID) [PMID 25733871, 26683461]; BRCA1 (IntAct/BioGRID) [PMID 29656893]; BRCA2 (BioGRID) [PMID 19549900, 20107607]; CCDC77 (BioGRID) [PMID 29150431]; CCT5 (BioGRID) [PMID 29150431]; CDC27 (BioGRID) [PMID 22139841]; CDK7 (BioGRID) [PMID 36042349]; CFTR (IntAct) [PMID 35156780]; CHD4 (BioGRID) [PMID 22219182]; CHEK1 (BioGRID) [PMID 16783362]; COL1A1 (BioGRID) [PMID 29150431]; COL27A1 (BioGRID) [PMID 29150431]; COPB2 (BioGRID) [PMID 29150431]; COPS3 (BioGRID) [PMID 29150431]; CRACR2A (IntAct/BioGRID) [PMID 26186194, 28514442, 33961781]; CTSL (BioGRID) [PMID 29150431]; DMC1 (BioGRID) [PMID 32735676]; DNAJA3 (BioGRID) [PMID 29150431].
MCPH1 interacts with DNAJC19 (BioGRID) [PMID 29150431]; E2F1 (IntAct/BioGRID) [PMID 18660752, 23001041, 23697381]; E2F2 (IntAct) [PMID 18660752]; EIF3F (BioGRID) [PMID 29150431]; EIF4A2 (BioGRID) [PMID 29150431]; EMG1 (BioGRID) [PMID 29150431]; ENO1 (BioGRID) [PMID 29150431]; FBLN1 (BioGRID) [PMID 29150431]; FBXW11 (BioGRID) [PMID 29150431]; FLNA (BioGRID) [PMID 29150431]; FZR1 (BioGRID) [PMID 29150431]; GABARAPL2 (BioGRID) [PMID 29150431]; H2AX (BioGRID) [PMID 22154951, 25733871]; H4C1 (BioGRID) [PMID 30804502]; H4C11 (BioGRID) [PMID 30804502]; H4C12 (BioGRID) [PMID 30804502]; H4C13 (BioGRID) [PMID 30804502]; H4C14 (BioGRID) [PMID 30804502]; H4C15 (BioGRID) [PMID 30804502]; H4C16 (BioGRID) [PMID 30804502]; H4C2 (BioGRID) [PMID 30804502]; H4C3 (BioGRID) [PMID 30804502]; H4C4 (BioGRID) [PMID 30804502]; H4C5 (BioGRID) [PMID 30804502]; H4C6 (BioGRID) [PMID 30804502].
MCPH1 interacts with H4C8 (BioGRID) [PMID 30804502]; H4C9 (BioGRID) [PMID 30804502]; HNRNPA2B1 (BioGRID) [PMID 29150431]; HNRNPL (BioGRID) [PMID 28611215]; HSPA5 (BioGRID) [PMID 36042349]; HSPD1 (BioGRID) [PMID 29150431]; KAT5 (BioGRID) [PMID 29150431]; KDM1A (IntAct/BioGRID) [PMID 23455924]; LAMTOR5 (BioGRID) [PMID 29150431]; LGALS3 (BioGRID) [PMID 29150431]; MCM2 (BioGRID) [PMID 19525936]; MCM5 (BioGRID) [PMID 29150431]; MDC1 (BioGRID) [PMID 16872911]; MITD1 (BioGRID) [PMID 29150431]; MRPL46 (BioGRID) [PMID 29150431]; MT2A (BioGRID) [PMID 29150431]; NBN (BioGRID) [PMID 16872911]; NCBP3 (IntAct) [PMID 26382858]; NCCRP1 (BioGRID) [PMID 29150431]; NMI (BioGRID) [PMID 29150431]; NR2F1 (BioGRID) [PMID 29150431]; OBSL1 (BioGRID) [PMID 29150431]; PHF11 (BioGRID) [PMID 21988832]; PMVK (BioGRID) [PMID 29150431]; POLD1 (BioGRID) [PMID 29150431].
MCPH1 interacts with POLR2G (BioGRID) [PMID 29150431]; POT1 (DIP) [PMID 19287395]; PPA1 (BioGRID) [PMID 29150431]; PPP1R10 (DIP) [PMID 19287395]; PPRC1 (BioGRID) [PMID 29150431]; RACK1 (BioGRID) [PMID 29150431]; RAD51 (BioGRID) [PMID 19549900, 20107607, 32735676]; RBM39 (BioGRID) [PMID 29150431]; RNF123 (BioGRID) [PMID 29676528]; RNF8 (IntAct) [PMID 18001825]; RPA1 (BioGRID) [PMID 16872911]; RSL24D1 (BioGRID) [PMID 29150431]; RUVBL2 (BioGRID) [PMID 29150431]; S100A16 (BioGRID) [PMID 29150431]; S100A2 (BioGRID) [PMID 33961781]; SKIC8 (BioGRID) [PMID 29150431]; SMARCA2 (BioGRID) [PMID 19525936]; SMARCA4 (BioGRID) [PMID 19525936]; SMARCB1 (BioGRID) [PMID 19525936]; SMARCC1 (BioGRID) [PMID 19525936]; SMARCC2 (BioGRID) [PMID 19525936]; SMOX (BioGRID) [PMID 29150431]; SUPT6H (BioGRID) [PMID 29150431]; TADA2A (IntAct/BioGRID) [PMID 21988832]; TAF1D (BioGRID) [PMID 29150431].
MCPH1 interacts with TERF2 (IntAct/DIP) [PMID 19287395]; TERF2IP (IntAct/DIP) [PMID 19287395]; THAP11 (BioGRID) [PMID 29150431]; TINF2 (DIP) [PMID 19287395]; TOPBP1 (BioGRID) [PMID 25301947]; TP53BP1 (BioGRID) [PMID 16872911]; TPT1 (BioGRID) [PMID 29150431]; TRAP1 (BioGRID) [PMID 29150431]; TSEN54 (BioGRID) [PMID 29150431]; USP8 (BioGRID) [PMID 25733871]; UXT (BioGRID) [PMID 29150431]; VIM (BioGRID) [PMID 29150431]; VIRMA (BioGRID) [PMID 29507755]; WDR53 (BioGRID) [PMID 29150431]; WDR73 (BioGRID) [PMID 29150431]; WDR75 (BioGRID) [PMID 29150431]; WNT10B (BioGRID) [PMID 29150431]; ZMIZ2 (BioGRID) [PMID 29150431]; ZNF827 (BioGRID) [PMID 25150861]; ZRANB1 (BioGRID) [PMID 35944360].